PMC10976824__F2
Homo sapiens, Harmonizome dataset PFOCR Pathway Figure Associations 2024

Infection of endothelial cells by pathogenic microorganisms triggers the activation of the NFKB pathway, resulting in increased levels of HIF-1A (Pathway Figure Optical Character Recognition, )

Study: PMC10976824
Link: https://pfocr.wikipathways.org/figures/PMC10976824__F2.html
Set type: pathway
Association: protein-pathway associations extracted from figures in published literature
Measurement: association by literature curation

Genes (18):
- BCL10 (BCL10 immune signaling adaptor)
- CARD9 (caspase recruitment domain family member 9)
- IRAK4 (interleukin 1 receptor associated kinase 4)
- MAL (mal, T cell differentiation protein (MAL blood group))
- MALT1 (MALT1 paracaspase)
- MAVS (mitochondrial antiviral signaling protein)
- MYD88 (MYD88 innate immune signal transduction adaptor)
- RIPK1 (receptor interacting serine/threonine kinase 1)
- SRC (SRC proto-oncogene, non-receptor tyrosine kinase)
- SYK (spleen associated tyrosine kinase)
- TLR1 (toll like receptor 1)
- TLR2 (toll like receptor 2)
- TLR4 (toll like receptor 4)
- TLR6 (toll like receptor 6)
- TNF (tumor necrosis factor)
- TRADD (TNFRSF1A associated via death domain)
- TRAF2 (TNF receptor associated factor 2)
- TRAF6 (TNF receptor associated factor 6)
